Organism: Homo sapiens
Source: Probes & Drugs

Targets (7):
- CCND1 (cyclin D1): biochemical pActivity 6.52
- CDK2 (cyclin dependent kinase 2): biochemical pActivity 7.46
- CCNA2 (cyclin A2): biochemical pActivity 7.46
- CDK1 (cyclin dependent kinase 1): binding agent
- CDK4 (cyclin dependent kinase 4): biochemical pActivity 6.52
- CDK5R1 (cyclin dependent kinase 5 regulatory subunit 1): biochemical pActivity 7.19
- CDK5 (cyclin dependent kinase 5): biochemical pActivity 7.19

Compound: Indirubin-5-Sulphonate
